Set: H3K4me3_retinal pigment epithelial cell_hg19_1
Species: Homo sapiens
Database: Harmonizome dataset ENCODE Histone Modification Site Profiles
Set type: histone modification site profile
Association: gene-histone modification site profile associations by modification of histone near gene in cell line
Measurement: histone DNA-binding by ChIP-seq

Genes (2161):
ASNSD1, DMAC2L, BLOC1S5, BCKDHB, ABCC6P2, BOLA3-DT, CDCA5, CCNK, ANKRD31, ATP8A2, AMER3, ALPK3, CDH4, ASPM, CDCA7, APOL6, ATG16L1, ASAH2B, AP4E1, CCNG1, CBX5, TEDC2, ATAD3B, ADCY5, ATP5PF,
ARHGAP22, ACTR6, ACOT9, DORIP1, AMT, CAPS2, ADCK1, BECN1, CAPN2, CCDC7, ARHGAP10, CDC42, C14orf119, AGAP11, CDKN2A-AS1, CCDC181, ASXL2, BRAT1, CCDC81, ADCY8, ACAD10, C1QTNF4, AKTIP, MYG1, BCL7A,
AFTPH, ALKBH8, CAMTA1, ANKRD13D, CASZ1, C1orf122, ANKRD27, CD24, CASD1, ARL15, C3orf38, ACTR10, BRCA1, CACNA2D1, CFAP119, CENPS, ALDH9A1, CARD9, ABHD12B, C1orf87, ARHGEF11, INTS13, CCNT2, ATRN, ASTN1,
CBLB, ATIC, ARL5B, AUNIP, AMER1, AQR, BLOC1S1, C7orf25, CC2D1B, C1orf174, C2CD5, BEND4, CARD19, FMC1, ADAMTS17, CD109, ALMS1, LIAT1, ATXN7L3, AMIGO2, ALDOA, CDK5RAP1, ALDH18A1, ATP11B, CD74,
TWNK, CCDC47, ACOT4, ADAMTS15, ATP9B, AIP, ALKBH4, ABCA11P, DNAAF19, ADD2, CD1D, AP1S2, TRIR, AREL1, CAGE1, AEBP2, ALKBH6, ODAD1, ACP5, BCLAF1, ABHD5, CFAP95, CFAP20DC, ABCA2, BEX1,
APPL2, ALS2, ATP5MJ, CBFA2T2, ANO2, CDH7, AASDH, ADAMTS4, ABTB2, ABHD12, BHMT2, CDK16, CD200, ATP5MG, ATP1B3, AVL9, ARHGEF28, ATP6AP2, ATG2A, ANKRD36B, CCS, CCM2, BRD3, CIMIP5, ATXN2L,
CDCA3, ANKRD54, APOO, CBFB, C2orf15, CDC42BPG, CDC26, ARL4D, ATF2, AP1S1, ARSB, ARHGEF7, ACD, APBB1IP, AEN, CASP3, ALAD, CFAP298, B3GALT4, CCDC174, CCDC88C, CC2D2A, CDIN1, ANAPC2, BLOC1S4,
CBX8, APMAP, ARMC10, AUH, ABCB4, ARFGEF2, CA5BP1, C22orf46P, CBX2, AOX1, AVPR1B, C2CD4D, LINC02872, ADAMTS9-AS2, FAM120A2P, ZNG1E, CACNA1C, ADRA2C, ADAT1, ATG4A, ARRB2, ATP1B2, ADAT3, DGLUCY, CARD8,
CCDC102A, AADAT, AP2A2, CDKN1A, IFTAP, RLIG1, AKR1E2, ATP6V0CP3, C6orf141, ARHGEF10L, BOP1, COA8, C22orf15, C1QTNF6, BASP1, DIPK2A, CAPN1, BLVRB, RIMOC1, ARV1, ARID4B, ANXA3, CACTIN, BBS5, AMPH,
CFAP300, ATP13A4, ADGRG6, ADAMTS2, CDK18, ANKHD1-EIF4EBP3, CAPZA1, ARHGEF2, ARHGEF37, CDKL4, BRMS1L, CCNH, YJU2B, PAK6-AS1, ANKRD18B, ANO10, C1orf198, C17orf75, ALDH1L2, ATAD2, ABT1, ATR, CCZ1, ANKRD13A, C3orf80,
BMI1, ARL14EP, C14orf39, CABLES2, C21orf91, BUB3, ABHD14B, ARHGAP8, ACBD6, ADAMTS8, ANKMY1, AMIGO1, APC, ANKRD40, C5orf46, CDC7, CAMKV, ADGRL2, BIK, ATG13, CD70, SNHG32, C1orf50, ACBD4, ACTR8,
ADCY6, CA11, ARL8A, CELF1, BDP1, B3GALT6, ALG3, FAAP100, AIDA, ACSF2, CYREN, BRWD3, CDKL5, ALPK1, ABCG4, C1orf53, CCDC57, ANK2, ARHGEF18, CCDC88A, BRF1, APRT, CDAN1, CCDC28A, MRNIP,
BCL7B, AJAP1, ARMCX6, C6orf132, LINC02875, AHSA1, BTN2A1, ARHGAP23, ANKRD20A11P, CCDC80, ADCK5, CCDC160, BCL11B, ANGEL2, AKAP13, NAXD, ANKRD13C, CD320, ARFIP1, ADSL, CACNG6, BAP1, CDK2, CFAP73, BMPR1B,
ARMC3, CEBPG, TMEM132E-DT, CCT5, AARS2, CEP15, CCT3, CDKN1C, ATP5PB, AK9, C9orf50, BAIAP3, CACNG2, C1orf94, ASAP2, ARVCF, ABL1, ACSL3, BBLN, ANKRD33, CBS, CARF, CENATAC, ACACA, ANTXRL,
ADI1, BOLA1, ANKRD20A2P, CAPZA2, CCK, CACNA2D3, CCDC68, CDCP1, POLR1G, ARL2BP, CACNA1G, CBARP, CDC42SE2, C18ORF21, C14orf132, POPDC1, CD302, CCDC169-SOHLH2, ANKRD44, BCL2, SAMTOR, CCDC90B, CDR2L, TMEM267, ARPC2,
ANKRD10, CDC16, CCT4, APOBEC3G, CDKL2, ANP32A, ATG14, BCL2L1, AOPEP, CFAP68, AIMP2, ACSS1, C10orf95, GRK2, FYB2, BTN3A1, BSDC1, ALG14, VPS50, CFAP161, ALG13, EPCIP-AS1, ASL, ANKMY2, ARFGEF1,
PAXX, ANO3, ANKH, ACO1, CCR10, BBOF1, AKT1, BRPF1, BRI3BP, ARSG, C17orf107, ARMC6, AGO2, ANKRD13B, BICDL1, ARFGAP2, CAND1, AGK, AURKA, AKAP8L, KNL1, ATXN8OS, C6orf62, CCDC69, CAB39,
ACAA2, ATL3, CCDC144BP, ARF6, ALG10, AKAP5, BEND6, CDYL2, CAPN10, ABCC10, ATP2B2, BSN, AMD1, AHCTF1, C22orf39, C1RL, C1orf115, ACP2, CCKBR, ASTE1, ARHGAP17, C1orf56, ACOX3, BAHD1, CDKN2A,
ASPHD1, BARHL1, BNIP2, BTN3A2, C19orf44, ABCD3, ARPC1B, APCDD1, C1GALT1, CCDC24, CCDC85B, BCAS2, CATSPER2P1, ABCB9, ARFGAP3, ARL2, CD63, C19orf12, ACY3, ACTN4, AMOT, A4GALT, TRAPPC14, ACVR2B, ATP6V0E2,
CA3, ALKBH5, ATP5MC1, CDC25B, CELF2, CCDC9, CCT6A3P, ANKRD37, APLP2, ATXN1L, CFAP263, CAMK1G, ANKRD11, BMP6, ANKRD30BL, CBLN3, BICD2, ABCA17P, C8orf33, ADAT2, ATF5, LINC03040, BZW2, CIMIP6, ARAP3,
CDS1, ACTR3B, APOBEC3D, ABCB7, ADHFE1, CD9, CDH24, HDHD5-AS1, TMEM121B, SGF29, ATAD1, QNG1, ACOT7, CDHR1, C1orf52, ANKZF1, ACE, AGFG1, FAM241B, C1QL3, ARHGAP42, ARL4C, C20orf144, CCDC6, ARSI,
ANAPC5, ASH1L, CCDC59, AKR7A2, VSIR, ADAM17, BBX, BCAS4, ADAM8, CALR, BMP1, ODR4, CFAP276, C16orf86, CDK2AP2, CZIB, INSYN1, ACSF3, B3GNT2, ATE1, AMZ2, CAV2, BCL3, CCDC126, CEBPZ,
BMS1, C19orf73, BBS2, ATP5F1C, ACTR3, BAIAP2L1, CCDC169, ASXL3, BTN3A3, ARMH3, CDNF, APOOL, ACTA2, BRIP1, ATP8B1, MCUB, ALDH4A1, AHNAK2, BEX5, ALG10B, HDIP1, APEX1, ARGLU1, ATP8B2, CDH1,
ACTC1, ANKRD17, CALHM2, ASTN2, CCDC185, B9D1, C19orf25, CD83, EPOP, ARHGEF12, ATG5, C1S, BAZ1A, AJM1, CDH23, CDK20, FBXW10B, ARL2-SNX15, CADM3, ADAM22, ATP1A1-AS1, CACNB2, ADTRP, ADAMTSL1, ANKRD63,
CAB39L, CACNB3, CCT6B, ANKRD42, CAPN15, BIVM, WASHC3, CD38, ADAMTS20, AKR1A1, AP4B1, ARPC3, ATP2C2, ATP2C1, AARSD1, CALCB, ADRA2A, APBB2, CDIPT, DCPH1, ANGPTL4, ACAD9, BCAP31, KCNJ5-AS1, C10orf67,
ATP6V1A, BCL2L10, CABCOCO1, AIFM1, DOCK8-AS1, CDC42EP5, ARPP19, CD160, ADARB1, LINC03042, BLZF1, ANKRD28, ARHGAP11A, ACTN3, ATM, AP1M1, ACKR3, ATP2A2, BOC, ANKRD50, ARHGAP5-AS1, C12orf57, ANXA4, BRD8, CDK11A,
AFAP1L1, ANKRD53, BUD31, ARID2, CALM3, ABHD2, ATG16L2, BRD1, BRSK2, C9orf40, ATXN7L2, CCDC152, ADGRV1, C3orf70, ARL14, CAMKMT, C10orf88, BANP, C2CD3, CATSPERT, C3orf52, ASB13, B3GALT2, CCDC38, ACO2,
AKIRIN1, ANKRD26, ACOT13, ANAPC11, BCL10, PRMT2IP, CANT1, CCDC112, S1PR3, ALDH16A1, CBY1, ZNG1B, DMAC2, ACAT1, CD99L2, CASP8AP2, BBC3, ABCA5, AANAT, ALS2CL, ALYREF, ATP6V1B2, BBS7, BTBD1, CDH2,
GPAT4, ATF7IP, ACAT2, C15orf40, ABCD2, BARX1, AIFM3, ANAPC16, BCL6, ANOS1, BBIP1, ADRA1B, CCNT1, BPGM, CCNI2, CCDC62, AMOTL2, BDNF-AS, ANGPTL5, ANKRD52, TOP6BL, CDK13, CARD10, CFAP206, ACTR1A,
BHLHA15, ANKRD20A3P, C1orf21, ATXN7, ARHGEF40, ADGRF3, CASC15, ATP7B, ADAM28, WDCP, CACNA2D2, ACAD8, STUM, BNIP1, C21orf58, AK1, APEX2, AKAP1, CACNB1, AGRN, ANKRD16, CCDC92, HAPSTR1, CLMB, CDC23,
BORA, ALDOC, ATP6V0C, AR, ANKRD20A8P, CCDC175, CCDC74A, CABIN1, ASB8, ATG7, APOBEC3C, TSLIG2, ANO6, ACTN1, BCAT2, AAK1, CDC123, API5, ATP6V1F, B3GAT2, C4orf33, C11orf91, CAMKK2, ATF6B, AHNAK,
ATP10D, SPOUT1, C8orf82, ADAMTS3, ACAD11, BCAR1, AGMAT, C12orf42, CCDC142, ABLIM3, TMEM250, ADRA2B, CCDC85A, AKT2, BAG2, QTGAL, BPTF, CDH6, B4GALNT4, CFAP100, BICD1, ALDH1L1, CA9, AKAP8, ALDH7A1,
ADAMTS12, ANKRD18A, CCDC71, ADD1, FAM174C, ASF1A, FERRY3, CACUL1, ACSL6, CDK6, ANKDD1A, AP4M1, ADORA1, BAX, C11orf24, HPF1, ATL1, ASXL1, ACBD7, BARX2, ABHD3, CCDC77, BTN1A1, BMP2, BUB1,
NOCT, BTG2, ACCS, CDH18, B4GALNT1, B4GALT5, XTBD1, ADAMTS6, C17orf100, APOC1, PCOTH, AGL, CASK, C3orf49, APEH, RNF32-DT, RPP38-DT, SNHG28, BARHL2, ARID3C, CCDC120, CCNF, ADAMTSL3, CAMTA2, AVPR1A,
APOM, CCDC14, CASKIN1, ACTR1B, JHY, CACNB4, BDH2, CDKL3, C12orf43, ATG9A, ARID5B, ANKRD34A, COQ8B, ATL2, CCDC78, ANKIB1, ASCC1, BTG3, COQ8A, ASF1B, CCDC180, PVALEF, B3GNT7, CBX4, BRK1,
C3orf36, CCBE1, AUTS2, BEGAIN, CABP7, C19orf33, ANKRD12, BCO1, BANK1, ACYP1, ACOXL, ANXA1, CDH15, ANKFY1, CADM1, AEBP1, C2orf42, ANGPT2, ASB1, CCDC138, ANKS3, BAG3, ANKRD20A4P, ABCA4, ARMC9,
ATP6V0B, BRINP2, ABAT, C2orf78, APTX, ABI1, ATXN7L3B, AZI2, CDKN2D, C19orf48P, CASC2, ACTG1, CCAR1, BRD7, BTBD3, CIROZ, AAGAB, CBL, C2orf72, ATP6V1G1, ATP6V1H, CCDC87, ATP6V0A2, ANKRD19P, ARHGAP19,
ARHGAP31, C8orf34, C5orf63, ANKHD1, ALX1, AGTR1, CCDC32, AP5S1, C5orf34, AGAP1, MISO1, ATP5ME, AMZ2P1, ABL2, ADORA2B, BIRC2, ADO, ARL8B, ANKRD18DP, AHI1, CFAP77, CADM2, BABAM2, ARID4A, ADPRS,
ANKRD29, ACSS2, SHFL, IHO1, AASS, AQP3, ANAPC10, BFAR, CCDC121, ADAMTS7, ATPAF2, CFAP299, CCDC42, ACTMAP, ATF1, CCDC134, ABHD14A-ACY1, ABCF2, ANAPC1, AK4, CDK19, CCDC93, BCR, BMF, CDK11B,
ACY1, CASP6, BMP8B, BHLHE41, ABTB3, BMP2K, BCOR, CAPNS1, NCBP3, ASB16, ACSM3, CDKN2C, CDC20, CAPRIN2, CCDC86, AGAP3, AIRIM, ARID1B, AK7, CDON, CAD, CD72, ARHGAP1, CDH8, B4GALT4,
ASCL1, HOATZ, BMS1P1, ANKS1A, CDC42EP3, ABCB8, ANKRD46, ALAS1, ARHGDIA, BOLL, ARHGEF5, ADAMTS5, AFG3L1P, BAALC, CRYBG1, ALG1, BOD1, AIG1, ZFTA, VMA22, CAMK2N2, CAST, CFAP90, ATP11A, CDC20B,
AP2M1, ARL9, BEX4, CALCA, ABI2, ALPL, CDKN2B-AS1, CAMK1, ALDH1A1, C2orf69, ATP12A, RTL10, B3GALNT1, BNC1, NAXE, CCDC83, CCND3, VPS35L, C8orf48, BHLHE22, ARID3A, CCDC15, CCT8, ABHD1, CCDC61,
CAP2, BRWD1-AS1, ANP32E, ARHGAP4, CCNB1IP1, ATG3, CCNL2, RTRAF, ASAP3, CCDC171, CCDC136, ACTR3C, ADAM11, ATP6V0D1, C8orf44, CDC42SE1, CD2BP2, ACOT11, APLN, AKAP9, CHCT1, ABHD13, CACYBP, AFF2, BBS9,
ATRAID, TRMO, BICC1, AMDHD2, AKAP12, BSN-DT, MAPDA, BTN2A3P, ARL6IP6, B4GALT3, ADRA1A, NICOL1, CCDC110, ANKLE2, ACHE, ALOXE3, CAV1, ARMH4, BTC, ARHGEF3, LINC02693, TMEM266, AP3M1, ANLN, C1QTNF1,
ATP2B4, CDK2AP1, ANKRD20A5P, ATF4, ATXN3, BRIX1, BMAL1, BTRC, LINC01621, ADRA1D, BRAF, SPACA9, BBS1, CALCR, AKR7L, PIERCE1, ARSD, CDK4, AP3B1, BHLHE40, ATP5F1E, BTBD9, CBLN2, ACER2, CAMK4,
ANKRD35, CBLL1, CAMSAP2, C1orf159, FIMP1, ABCF3, BMP8A, CCAR2, AP2B1, CDC73, CCDC106, B4GALT1, CDKN3, CEBPD, ANO4, ADAM12, CBX7, BIRC7, ANXA6, ADPGK, ACADL, BCL7C, C4orf36, BTBD8, CARHSP1,
ARL6IP1, AFAP1, ARPC5, ANKRD39, ARL6IP4, ANKS6, KYAT3, ASNS, CDC42EP2, APAF1, CASC3, AKIP1, ARC, ANP32B, C1orf216, ABHD8, ATF6, CCT7, LINC02897, ARL6, MIR1915HG, BCCIP, NDUFAF8, ARHGEF10, ABCA3,
CCDC178, C9orf78, ACTL10, CDC42BPB, BRPF3, ACOT1, ANKEF1, C2CD4A, ALG6, C12orf75, ARRDC4, CARINH, APBA1, B9D2, C3orf62, C1orf74, CARD6, AP1AR, DNAI7, CADPS, BNIP3L, BRD4, GET3, ADIPOR1, ABCD4,
CCDC186, ACVRL1, ANAPC13, CDC14B, ASPHD2, BEND3, APH1A, SVBP, B3GNT4, ASPSCR1, CCNJL, CEBPA, RAB5IF, CAMK2G, ACTB, BAMBI, ADSS1, C9orf85, BPHL, AIF1L, LMTK1, ABCA1, AMOTL1, CHLSN, C2CD4C,
CD276, CDKN1B, ADAMTS9, BAZ2A, BIN3, ARRDC2, ARHGAP5, AXIN2, ARL1, ADAMTS19, B3GLCT, CDKL1, ACOT2, AARD, ATP6V1C2, SPMIP4, APBB3, AFMID, BCDIN3D, CCZ1B, BLCAP, BCHE, ATRNL1, ARL5A, BTBD10,
ARRB1, ADAR, ADORA2A-AS1, CCNE2, BORCS6, C1QL1, CCNA1, ZNG1C, HIKESHI, PEX39, CCDC39, FAM241A, B3GNT1, CDKAL1, AFF4, CCND1, BIRC6, ARRDC1, CDK7, HROB, ADCY3, CCNE1, ATP5F1D, C1D, ARPIN-AP3S2,
AGTRAP, ATP9A, LINC02908, CDK5R1, BAHCC1, CANX, CCDC170, C6orf120, CCDC107, ATP6V1D, ADNP2, ATMIN, ASS1, ATP5IF1, APIP, ABHD17C, AFAP1L2, ANKAR, CBX1, ABHD6, BIRC3, ARHGAP44, BRCA2, ACVR1C, C1QTNF5,
B3GNT8, BCL9, ANPEP, ABCA7, AGPAT1, ACOT8, ACSL1, BRWD1, ALDH1A2, BLOC1S2, ARL5C, APOLD1, ARL3, BMPR2, ARPC4-TTLL3, CDK1, CACNA1E, CCDC117, AGPS, ACADM, ABHD11, ALG2, BANF1, AK5, ARPC1A,
AASDHPPT, CALM1, CDK12, C1orf35, BAD, ATF7, C11orf71, CASP4, ARL16, NOPCHAP1, ATP5F1A, AKR1B1, CDH10, BMAL2, CCNG2, CDT1, CCDC18, ACP1, AUP1, AMIGO3, ADGRB3, CD58, GOLM2, GPRASP3, ABCB6,
ADAM15, C5orf22, AGBL3, ADAMTSL5, PGCKA1, CDH19, CADM4, CCDC159, B4GALT2, CD14, C1RL-AS1, ARMC5, CCDC82, CCDC22, BNC2, CD68, C20orf96, ANTXR1, AP3S2, ATAD5, LINC02913, AKIRIN2, ADCY1, ABCC4, C8orf58,
ARMCX2, ADCK2, ABCC5, AKAP11, REX1BD, ATG4C, ABHD15, ANO5, ATP8B3, CELF6, AP2S1, CAMK1D, ARHGAP29, AGPAT2, ANKRD9, BARD1, FAAP24, AGO1, ATXN10, AACS, ABCC13, BET1, ARHGAP40, BACC1, ACVR1,
CCNB1, INTS15, CACNA1B, ARHGEF1, ADM2, APLF, CBX3P2, ACSL4, CALR3, ALG8, ARL17A, CDO1, AAMP, ATAD3A, C1QBP, BEND5, SPRING1, CALB2, CFAP184, ARF3, CDADC1, BEAN1, KICS2, ARNT, TMEM268,
CDRT15P3, ACOT12, RMC1, ASCC2, ANKK1, CARS1, CFAP210, AGFG2, APBB1, AGO4, APCDD1L, ATP5MF-PTCD1, CAMSAP3, ANXA2, CADPS2, PALM2AKAP2, ARNT2, AGA, ATF3, BAG5, ABCC3, C2orf68, CCDC43, AMN1, APBA3,
CDC42EP4, BRD9, CCDC51, AHCYL1, ADA, BAG1, EMSY, AHCYL2, CDK10, CDK17, BTBD2, ATG4B, RIOX1, DEPP1, CAPRIN1, ODAD2, BIN1, CDC14A, ADNP, ARHGAP12, AMN, CDK5RAP2, ARHGEF9, ADAM10, ANGEL1,
CAMKK1, CFAP97D1, C6orf52, C8G, CCNYL1, BSG, CDK8, ARID5A, CDC6, C11orf68, MTNAP1, ACADS, CAMSAP1, CD151, CA13, ADAMTS14, BAALC-AS2, ARHGEF26-AS1, ARMCX5-GPRASP2, CDC37, ARPIN, CCNI, BCL2L2-PABPN1, ACOX1, AQP4-AS1,
ARL10, ALDH2, BAG4, CD44, BAZ1B, BRF2, MACIR, ADGRE5, BUB1B, ADH5, CDK5R2, CCDC144CP, ARMCX3, ASRGL1, CDH9, C1orf220, ADGRL1, ARHGAP6, AMPD3, AQP1, BOLA3, CCDC157, AP3D1, C19orf47, ACADVL,
CBX6, ADPRH, AHSA2P, C11orf65, AMER2, CCNL1, BCAM, BTBD7, CDPF1, INAVA, ADIPOR2, C9orf43, CFAP65, ATXN1, B3GAT1, CA14, GATD3, BMS1P4, BABAM1, BUD13, MOSMO, AGBL5, PGGHG, APOC1P1, CARNMT1,
ATXN7L1, FNDC11, AAR2, CCDC63, CACNG4, ABHD4, ARF1, CDCA2, C6orf89, C10orf53, C5orf15, ARL6IP5, FIRRM, AQP11, AARS1, AGBL2, CDCA7L, AK2, CDHR5, MTRFR, AXIN1, BTD, CD47, C18orf32, APOA1,
ALDH6A1, CA12, AP5M1, CALD1, CDH11, AGPAT5, BCAP29, CACTIN-AS1, BID, AGGF1, CCDC97, AGPAT3, CCNC, ARHGDIG, BFSP1, CCDC85C, ANGPTL2, BTBD6, CCT6A2P, ATP5MF, BOK-AS1, CAP1, CAMK2N1, ATOH7, ARHGEF38,
B3GAT3, BATF3, ANKS1B, C11orf96, ANXA5, AGTPBP1, ARHGAP19-SLIT1, ASCC3, BRME1, ACTR5, ANKRD36BP2, MEIOC, ECRG4, ARPC4, CARNS1, B4GALNT3, CA8, ASB3, C11orf58, ARK2N, KYAT1, C1R, CDS2, RMP64, AMDHD1,
C2CD4B, AKAP7, ARFGEF3, ADAP1, DRC2, AXL, AP1G2, BTG1, CCNO, ABRACL, ABCC6P1, BAZ2B, AZIN1, CATSPERD, BTBD19, MIX23, ARAP2, CAMLG, APPL1, CDC25C, BMP3, ACTN2, CCDC50, ARL13B, BRI3,
AP1S3, ARMH1, ABTB1, ADAMTS16, RUSF1, ATRX, BACE1, ATG2B, BYSL, ARIH2OS, ABHD10, ACYP2, BAK1, BRINP3, BEST4, ABCD1, AIFM2, B4GALT7, BLM, CA7, CASP7, BTN2A2, STMP1, CACHD1, ATP1B1,
CD177, CCDC25, ATAD2B, ANKLE1, BORCS7-ASMT, CATSPERE, CDCA4, CCT2, SMIM29, BBS4, ANXA7, AGBL4, AKT1S1, AP1G1, CALB1, CD2AP, ASAH1, AMPD2, ACADSB, AAMDC, CCDC74B, ARHGEF39, TLE5, ATP6V0E1, BCAT1,
ATF7IP2, ABR, CA5B, CALCOCO1, ADAMTS1, CALY, BLOC1S6, C7orf57, AZIN2, CDC34, CCSER1, CCDC127, AKAP10, ACTRT3, BCL2L12, AATF, APLP1, C3orf18, BCL2L13, ADAMTSL4, ABHD14A, AS3MT, CCL2, ARHGAP24, ARFGAP1,
ALG9, BIRC5, ATP2A3, CAMK2D, BHLHA9, ATP13A1, ASIC1, ATG101, ARHGEF25, ACER3, CCP110, CAPN7, ATP6AP1, ARHGEF17, ASPH, CD55, ATP5F1B, CDH3, ANK3, AP3B2, ASAP1, ASB7, ARIH2, CEBPB, ACVR1B,
AP5Z1, CDC40, ATP10A, AGO3, AP1B1, ANKRD33B, BCAR3, ARMCX5, CCNB2, CCDC13, ADGB, METTL26, CCDC8, ASPDH, AK3, ARF5, CD46, CCSAP, ACOX2, CCNDBP1, ADD3, BZW1, SLIRP-OT1, CACNA1D, ALKBH3,
B3GNT5, ARF4, CBR3, ARHGAP20, CCDC40, TIMM29, ADRM1, ARHGAP26, C9orf72, ACBD5, B2M, BPNT1, CCDC12, BORCS7, ATRIP, ANG, ALKBH2, C17orf58, BLOC1S3, ALG11, AVPI1, AFF1, CAT, CAPN5, ASB6,
CALU, CARM1, CD8A, BCL11A, CABP1, YWHAH-AS1, ARMCX4, ANAPC15, CDHR2, BCAN, AGPAT4, BKGD, ADRB1, BBS12, C1QL4, ATOH8, CDC45, BCS1L, ACSS3, BSPRY, DNAAF9, ABHD17B, BAIAP2, SELENOH, CASP9,
CDIP1, CDH12, CSTPP1, B4GALNT2, DEMA1, CCDC124, ALDH1A3, AMFR, CCPG1, MAIP1, CCDC150, CFAP410, ABCC6, ATP13A2, CCDC137, CABLES1, ANKRD6, CASKIN2, ATP8B5P, BRMS1, ADRB3, ATG4D, ASGR1, CARS2, BLOC1S5-TXNDC5,
ABHD17A, CDC42BPA, ANKRD36, ARSJ, PRXL2C, ARCN1, C16orf95, ACIN1, BACE2, CDK5, ARID3B, C9orf163, AKR7A3, ATP6V1C1, AXDND1, CLBA1, BDNF, BLVRA, ARHGAP33, C12orf60, BBS10, ALG12, FLACC1, BMPR1A, ARAF,
ACLY, GRK3, AIMP1, BSCL2, SLF1, ATOX1, ADGRL4, C11ORF48, CD40, ACP6, ADGRA2, ATN1, TEDC1, ANXA2R, ARHGEF16, CAPZB, BGN, AQP5, BEST1, CDCA8, FSAF1, CA2, YJU2, ARSA, C4orf46,
ADGRD2, ALDH3A2, ANKRD24, CELF4, ARPC5L, ILRUN, C6orf118, BRCC3, ADGRB2, ANXA11, ATOH1, ACTL6A, ASB5, ATP5PD, CATSPERG, ZNF22-AS1, APOL2, ARL4A, C11orf87, ANKRD34B, APP, ALDH1B1, ACBD3, CCND2, C2CD2,
SHLD1, BNIP3, CCDC73, AHDC1, ALK, CDV3, AK8, ADPRM, CCNJ, ODAD3, ERG28, CAHM, CCNA2, AVEN, BET1L, AJUBA, ADAM32, CC2D1A, SPINDOC, CIMIP2C, CD300A, BCL2L11, BTF3L4, ALKBH7, ALG5,
C16orf46, ABCE1, CCDC71L, BDKRB2, CCDC122, ATG10, BST1, BOK, CCDC146, GPAT3, BCAS3, AMMECR1L, AP3M2, ACAA1, CALM2, DNAAF8, CABYR, ARMC7, ADGRG2, C8orf76, BMERB1, C19orf53, CBR1, ALOX12, CDC37L1,
ATXN2, ACAP2, AURKAIP1, LTAP1, C22orf23, AP2A1, BLOC1S1-RDH5, MTRES1, ARMC8, ANKRD1, ARMC2, LY6S-AS1, NKAPD1, ATP5MC2, ANO8, BMPER, ADAP2, DEUP1, ATP7A, BLMH, ADM, BTAF1, AMBRA1, CDK5RAP3, BCKDHA,
AMACR, CDH13, COXFA4L3, BMP4, CDC42EP1, AKR1B15, ADAM19, CENPS-CORT, ABCC1, BACH2, C2CD2L, AURKB, ADGRA3, ADAM9, BRSK1, BCL9L, CCT6A, ARMCX1, CASP2, APPBP2, ADAM23, ACRBP, AHCY, ADAM33, BROX,
MICOS13, ADRB2, BEX2, AHR, ALDH5A1, ACVR2A, CEBPE, CAMK2B, ABCG2, ATP6V0A1, ANKRA2, ADAM5, C15orf61, BOD1L1, ATP1A1, ABLIM2, BCO2, CYBC1, ARHGEF26, CBX3, CAPG, PHAF1, CDR2, CCDC34, ATPAF1,
ARHGAP11B, CFAP418, ARTN, APOBEC3B, ADAMTS18, C5orf52, ANAPC4, ASH2L, APOBEC3F, CBR4, ARIH1, BTF3, APOE, CCDC184, ART5, ARAP1, CDC25A, CCDC102B, ASB16-AS1, GON7, C1QTNF2, ARHGAP27, BCKDK, ARMC1, CD81,
ABHD18, C5orf24, ATG12, ADSS2, CAND2, BRAP, CD82, C14orf93, CALCOCO2, C1GALT1C1, ACTR2, ALCAM, ARHGAP21, ARHGAP18, ATP2A1, AP3S1, C18orf54, CC2D2B, ARRDC3, AAAS, ACAP3, CACFD1, ATP1A3, CDC5L, ANGPT1,
C12orf71, CCDC149, CCDC167, CPLANE1, BHMT, ARG2, CD274, CCSER2, ALOX5, CCDC66, CDKN2AIP, ATP8A1, BATF2, B3GALNT2, AREG, CDC27, ARSK, CD164, BRINP1, CCDC148, ATP6V1G2, AP4S1, CDK9, ANKRD45, C2orf76,
CDKN2B, ATP5PO, AFG3L2, BCL2L2, ALKBH1, ADISSP, ZNG1A, CD59, ADCY9, ABLIM1, ADAMTS10, ARFIP2, UQCC6, B3GALT5-AS1, CAAP1, ARFRP1, B3GNT9, CCDC9B, CCDC28B, BTG4, ADK, ANAPC7, APH1B, CCDC163, ANTXR2,
B4GALT6, ANKRD49, C8orf44-SGK3, C12orf56, RBIS, ARRDC1-AS1, ATP5MC3, POPDC1-AS1, ATP6V1E1, ABCB10, ARID1A
